Organism: Schizosaccharomyces pombe
Source: PomBase single-locus phenotype annotations

Genes whose perturbation gives this phenotype (4):
- gms1 (Golgi UDP-galactose transmembrane transporter Gms1): gms1delta52 (partial_amino_acid_deletion, Not assayed or wild type, microscopy) PMID:11378902; gms1delta73 (partial_amino_acid_deletion, Not assayed or wild type, microscopy) PMID:11378902
- emp46 (lectin family glycoprotein receptor): emp43-CC1delta (partial_amino_acid_deletion, Not assayed or wild type, microscopy) PMID:41203586
- meu17 (glucan-alpha-1,4-glucosidase): meu17-N383A,N409A (amino_acid_mutation, Overexpression, microscopy) PMID:41203586
- fsv1 (SNARE Stx8): stx8-TM (partial_amino_acid_deletion, Not assayed or wild type, microscopy) PMID:33788833

Phenotype: protein mislocalized to endoplasmic reticulum during vegetative growth
A cell phenotype observed in the vegetative growth phase of the life cycle in which a protein that is not normally found in the endoplasmic reticulum is observed there.
Identifier: FYPO:0003657
Synonyms: ectopic protein localization to endoplasmic reticulum during vegetative growth; protein mislocalised to endoplasmic reticulum during vegetative growth; protein mislocalized to ER during vegetative growth
Parent terms: is a protein mislocalized to cytoplasm during vegetative growth; is a abnormal protein localization to endoplasmic reticulum during vegetative growth; is a protein mislocalized to endoplasmic reticulum
